negative regulation of cholesterol storage
Homo sapiens, miEAA, miRPathDB GO Biological process mature

microRNAs (2):
- hsa-miR-27a-5p
- hsa-miR-33a-5p
